Short sperm flagella
Homo sapiens, Human Phenotype Ontology gene annotations

Sperm cells with abnormally short flagella.

Identifier: HP:0032559
Parent terms: is a Abnormal sperm tail morphology

Genes with this phenotype in their diseases (40):
- DNAH7 (dynein axonemal heavy chain 7): ciliary dyskinesia, primary, 50 (OMIM:620356, 1/1)
- CFAP43 (cilia and flagella associated protein 43): spermatogenic failure 19 (OMIM:617592, 3/3)
- CFAP54 (cilia and flagella associated protein 54): primary ciliary dyskinesia 54 (OMIM:621125, 1/1); spermatogenic failure 98 (OMIM:621124, 2/2)
- CFAP47 (cilia and flagella associated protein 47): spermatogenic failure, X-linked, 3 (OMIM:301059, 4/4)
- STK33 (serine/threonine kinase 33): spermatogenic failure 93 (OMIM:620849, 3/3)
- SSX1 (SSX family member 1): spermatogenic failure, X-linked, 5 (OMIM:301099, 5/5)
- DNAH2 (dynein axonemal heavy chain 2): spermatogenic failure 45 (OMIM:619094, 4/4)
- DNAH8 (dynein axonemal heavy chain 8): spermatogenic failure 46 (OMIM:619095, 4/4)
- CFAP251 (cilia and flagella associated protein 251): spermatogenic failure 33 (OMIM:618152, 6/6)
- DZIP1 (DAZ interacting zinc finger protein 1): spermatogenic failure 47 (OMIM:619102, 2/2)
- CFAP44 (cilia and flagella associated protein 44): spermatogenic failure 20 (OMIM:617593, 1/1)
- TTC29 (tetratricopeptide repeat domain 29): spermatogenic failure 42 (OMIM:618745)
- DNAH10 (dynein axonemal heavy chain 10): spermatogenic failure 56 (OMIM:619515, 5/5)
- DNAH1 (dynein axonemal heavy chain 1): spermatogenic failure 18 (OMIM:617576, 7/7)
- CFAP69 (cilia and flagella associated protein 69): spermatogenic failure 24 (OMIM:617959)
- WDR19 (WD repeat domain 19): spermatogenic failure 72 (OMIM:619867, 1/1)
- DRC1 (dynein regulatory complex subunit 1): spermatogenic failure 80 (OMIM:620222, 2/2)
- CFAP61 (cilia and flagella associated protein 61): spermatogenic failure 84 (OMIM:620409, 9/9)
- CFAP91 (cilia and flagella associated protein 91): spermatogenic failure 51 (OMIM:619177, 6/6)
- QRICH2 (glutamine rich 2): spermatogenic failure 35 (OMIM:618341, 2/2)
- AKAP3 (A-kinase anchoring protein 3): spermatogenic failure 82 (OMIM:620353, 2/2)
- CFAP74 (cilia and flagella associated protein 74): ciliary dyskinesia, primary, 49, without situs inversus (OMIM:620197, 2/2)
- CCDC34 (coiled-coil domain containing 34): spermatogenic failure 76 (OMIM:620084, 2/2)
- CFAP57 (cilia and flagella associated protein 57): spermatogenic failure 95 (OMIM:620917, 1/2)
- USP26 (ubiquitin specific peptidase 26): spermatogenic failure, X-linked, 6 (OMIM:301101, 2/2)
- DNAH17 (dynein axonemal heavy chain 17): spermatogenic failure 39 (OMIM:618643)
- BRWD1 (bromodomain and WD repeat domain containing 1): ciliary dyskinesia, primary, 51 (OMIM:620438, 3/3)
- CCDC146 (coiled-coil domain containing 146): spermatogenic failure 94 (OMIM:620850, 2/2)
- CATIP (ciliogenesis associated TTC17 interacting protein): spermatogenic failure 54 (OMIM:619379, 2/2)
- FSIP2 (fibrous sheath interacting protein 2): spermatogenic failure 34 (OMIM:618153, 4/4)
- DNAH12 (dynein axonemal heavy chain 12): spermatogenic failure 100 (OMIM:621209, 8/8)
- CFAP65 (cilia and flagella associated protein 65): spermatogenic failure 40 (OMIM:618664)
- CFAP206 (cilia and flagella associated protein 206): spermatogenic failure 102 (OMIM:621387, 1/1)
- AK7 (adenylate kinase 7): spermatogenic failure 27 (OMIM:617965, 2/2)
- AK9 (adenylate kinase 9): spermatogenic failure 89 (OMIM:620705, 5/5)
- DNHD1 (dynein heavy chain domain 1): spermatogenic failure 65 (OMIM:619712, 6/6)
- CFAP70 (cilia and flagella associated protein 70): spermatogenic failure 41 (OMIM:618670, 1/1)
- IFT74 (intraflagellar transport 74): spermatogenic failure 58 (OMIM:619585, 2/2)
- LRRC23 (leucine rich repeat containing 23): spermatogenic failure 92 (OMIM:620848, 1/1)
- CFAP58 (cilia and flagella associated protein 58): spermatogenic failure 49 (OMIM:619144, 5/5)
